Set: macromolecule depalmitoylation
Species: Homo sapiens
Database: Harmonizome dataset GO Biological Process Annotations 2023
Description: The removal of palymitoyl groups from a macromolecule. (Gene Ontology, GO_0098734)
Link: http://amigo.geneontology.org/amigo/term/GO_0098734
Set type: biological process
Association: gene-biological process associations from curated gene annotations
Measurement: association by literature curation

Genes (8):
ABHD10, LYPLA2, ABHD17B, LYPLAL1, ABHD17C, LYPLA1, ABHD17A, PPT1
